# Cardiolipin Metabolic Process (GO:0032048)

Organism: Homo sapiens
Source: Enrichr library GO Biological Process 2026
Set type: genes annotated to a Gene Ontology biological process
Resource: http://www.geneontology.org/

Genes (9):
- CRLS1 (cardiolipin synthase 1)
- HADHA (hydroxyacyl-CoA dehydrogenase trifunctional multienzyme complex subunit alpha)
- LCLAT1 (lysocardiolipin acyltransferase 1)
- PGS1 (phosphatidylglycerophosphate synthase 1)
- PLA2G6 (phospholipase A2 group VI)
- PNPLA8 (patatin like domain 8, phospholipase A2)
- PTPMT1 (protein tyrosine phosphatase mitochondrial 1)
- TAFAZZIN (tafazzin, phospholipid-lysophospholipid transacylase)
- TAMM41 (TAM41 mitochondrial translocator assembly and maintenance homolog)
